Organism: Homo sapiens
Source: ChEA3, ARCHS4 co-expression library
Content: the 300 genes whose expression follows the factor's most closely across public RNA-seq samples

Co-expressed genes (300):
ZNF587, ZNF713, TCF23, ZNF793, ZNF814, AP4S1, OR4R2P, MDM4, TIGD1, OLA1P3, ZNF264, CAPNS1, ZNF891, ZNF8, ZNF850, GTF2IP7, OR5M7P, ADGRD2, POM121L10P, ZBTB8B, ZNF431, FAM221A, MPV17L, ZBTB37, OR7D2,
HCAR1, LHFPL5, NPFFR1, PKD1L2, CA5A, ZNF101, ZNF774, PPP5D1P, KIR3DX1, ZNF674, TRAF7, FOXL2NB, TRIM73, CA5B, HELB, TMEM105, ZNF382, ARF3, MTATP6P22, GLB1L3, BCAS4, NELFB, AGO3, MOGAT3, PCDHGA8,
C5AR2, RGPD5, ZNF785, RAB1B, HYKK, ZNF665, MGAT4B, TLCD2, IZUMO2, PCDHA4, FAM227A, ZNF562, SPATA6L, SLFN12L, HDGF, ACOT11, LRRC59, SZRD1, ZNF506, IGHV1OR15-6, FAM228B, ZNF483, ASPA, VPS13B, MORN3,
FER1L5, EIF5A, U2AF2, NXNL2, LRRC57, MCF2L2, NUGGC, CCDC122, NUCB1, ZNF675, NICN1, GTF2IRD2, PTPA, DVL1, TMEM212, HTN1, OR51D1, GANAB, MRLN, NACC1, CATSPERG, STMND1, POLR2J3, TSLIG3C, AMD1P4,
RPAP2, RNFT2, MINK1, GNB2, GSTM3P2, RHOC, MRPS17P1, SDF4, BSG, SMG1P1, CHMP4B, ZNF556, TMEM213, TMEM266, KIF6, APH1A, ZNF37BP, N4BP2L2, LINC02210, NFE2L1, LRRC74B, NOMO2, CCDC125, GALR1, ZNF320,
PDCD6IPP2, ZNF716, POU5F2, GIPC1, CENPB, GABPB2, ZBTB25, RRN3P1, SCAI, CABP4, PKM, ZNF554, ATP1A4, ZNF385C, CA6, PRR19, SLC60A2, BAG6, KRTAP6-3, NME2, KCTD19, USHBP1, PPP1R14B, MAS1, TRBV22-1,
ZNF969P, OR5M11, SUZ12P1, INTU, CFAP74, SNX29P2, ARHGDIA, SMAD2, ASB18, ZC3H12D, ZNF557, COX18, LRIG2, GNB1, USP49, ZNF99, WDPCP, POLN, ZNF568, ZFP14, P4HB, CNR2, WTIP, BTF3, AP1S1,
ZNF829, CATIP, GRINA, ZBTB3, MYO1C, AP2M1, RAC1, TCEANC2, ZNF383, CROCCP3, USP5, CLUH, TAF8, CEACAM22P, ZNF843, ZNF442, CRTAP, PRDX6, ASB3, WDR1, EPC1, OPA3, CTDNEP1, RER1, FRK,
ZDHHC15, PRPF19, SFT2D2, TMPRSS11BNL, PRKACA, NDE1P2, ZNF626, CFAP69, ZNF471, RPL29, TMED9, MBD5, UBE2M, YKT6, PCDHA9, RHBG, ANKLE1, ATP9B, MOGS, CNKSR3, IPO5P1, ZNF621, ADAMTSL3, EYS, ZNF490,
CLN5, NPAP1, PLEKHD1, CCDC200, CCDC30, INF2, EXOSC6, SLC26A8, ACTN1, ZNF667, CFAP92, ATP6V0A2, NMNAT1, AKT1S1, EXD1, SNX18P24, GRM6, ACOXL, FSIP2, SLC25A16, SLC24A4, PDE11A, DIRC1, TAS1R1, ZNF619,
BAZ2B, MTND4P30, CORO1B, SLC14A2, RNF187, HTRA4, TMC2, ZBTB8A, RAB5C, GSG1, ABCA9, EIF4G1, DAPK2, HNRNPAB, TNRC6B, AFG2A, CAPN1, ODF2L, TERB1, ZNF486, CCDC38, GUSBP2, OTUD6A, ACBD7, ZNF519,
ACTN4, ANKRD44, IRGQ, TYW5, REV3L, ZNF598, PRKCSH, ZNF835, SORBS3, RPL8, ABHD18, SCAF1, VARS1, HINFP, F2RL3, CFL1, RPL12, NOS1, ATXN7L3, HRH4, SLC35E3, GPR82, ARSG, ZNF445, LRRC36

Transcription factor: ZNF417 (zinc finger protein 417)
